# phosphatidylinositol 3-kinase complex, class III

Organism: Schizosaccharomyces pombe
Source: Gene Ontology annotations
Aspect: cellular component
Evidence codes: IBA biological aspect of ancestor

A phosphatidylinositol 3-kinase complex that contains a catalytic class III phosphoinositide 3-kinase (PI3K) subunit bound to a regulatory (adaptor) subunit. Additional adaptor proteins may be present. Class III PI3Ks have a substrate specificity restricted to phosphatidylinositol (PI).

Genes annotated directly (1):
- atg14 (protein Atg14): part of, IBA

Further genes annotated to more specific terms (5):
- vps15 (serine/threonine protein kinase Vps15)
- pik3 (phosphatidylinositol 3-kinase Pik3)
- atg6 (beclin family protein)
- vps38 (phophatidylinositol 3-kinase complex subunit Vps38)
- atg38 (protein Atg38)

Identifier: GO:0035032
Synonyms: class III PI3K complex; phosphoinositide 3-kinase complex, class III
Parent terms: is a phosphatidylinositol 3-kinase complex
Child terms with annotated genes: phosphatidylinositol 3-kinase complex, class III, type I (5); phosphatidylinositol 3-kinase complex, class III, type II (4)
